Organism: Homo sapiens
Source: Enrichr library Azimuth Cell Types 2021
Set type: marker genes of a cell type
Resource: https://azimuth.hubmapconsortium.org/

Genes (10):
- EPHA4 (EPH receptor A4)
- GRM8 (glutamate metabotropic receptor 8)
- ISG20 (interferon stimulated exonuclease gene 20)
- LCNL1 (lipocalin like 1)
- PHACTR2 (phosphatase and actin regulator 2)
- POSTN (periostin)
- PVALB (parvalbumin)
- RBMS3 (RNA binding motif single stranded interacting protein 3)
- RNF144B (ring finger protein 144B)
- SULF1 (sulfatase 1)

Set: PVALB+ ISG20+ Layer 3-5 GABAergic Neuron CL0000617
